# GO0051289 protein homotetramerization

Organism: Rattus norvegicus
Source: miEAA, miRWalk GO mature

microRNAs (3):
- rno-let-7d-5p
- rno-miR-145-5p
- rno-miR-122-5p
